Organism: Caenorhabditis elegans
Source: WormEnrichr library GO Biological Process AutoRIF
Set type: genes linked to the term through PubMed papers that mention both

Genes (172):
abi-1, ajm-1, ani-1, aptf-2, aptf-4, ark-1, atf-7, bar-1, blmp-1, bus-8, catp-1, cdc-42, cdc-73, cdh-3, ced-10, ceh-13, ceh-18, ceh-20, che-14, cima-1, cog-1, col-41, ctr-9, daf-12, daf-16,
daf-18, daf-28, dbl-1, dex-1, dpy-18, dpy-19, dre-1, dyn-1, efn-2, efn-3, efn-4, egl-18, egl-20, egl-27, egl-38, egl-44, egl-46, egl-5, egl-8, elt-1, elt-2, elt-3, elt-6, eps-8, exc-5,
fath-1, fbn-1, fem-3, frk-1, gpn-1, gstk-2, him-4, hlh-30, hmp-1, hmp-2, hmr-1, hpo-30, ins-1, ins-11, ins-4, ins-6, itr-1, lag-2, leo-1, let-502, let-60, let-653, lig-4, lin-11, lin-12,
lin-14, lin-17, lin-18, lin-22, lin-26, lin-29, lin-3, lin-39, lin-42, lin-44, lip-1, lon-2, lrp-1, mab-20, mab-21, mab-5, madd-2, max-2, mec-3, mec-8, mlt-10, mlt-2, mlt-3, mlt-4, mua-6,
mup-4, nekl-2, nekl-3, nhr-23, nhr-25, nmy-2, nob-1, noca-1, pafo-1, pax-2, peel-1, pha-4, plc-3, plx-1, plx-2, ptp-3, pxn-1, pxn-2, rdy-2, ref-2, rga-2, rho-1, rol-6, rtfo-1, sax-3,
sdn-1, sfa-1, sid-3, skn-1, slt-1, sma-1, smo-1, smp-1, smp-2, soap-1, spe-5, spon-1, sqv-1, sqv-5, sqv-7, sta-2, suro-1, sym-3, sym-4, ten-1, toca-1, toca-2, tra-2, trd-1, tsp-15,
ulp-1, ulp-2, unc-115, unc-40, unc-5, unc-6, unc-73, unc-84, unc-94, unc-95, vab-1, vab-10, vab-19, vab-2, vab-3, vab-7, vha-12, vha-5, wsp-1, wve-1, zeel-1, zyg-11

Gene list: epidermis development (GO:0008544)
